Organism: Mus musculus
Source: MSigDB 2026.2.Mm, GO biological process

Members (270):
Txnip, Prkaa1, Larp1, Gatd1, Tacr1, Ucp2, Mup1, Bcl2l1, Grip1, Akt1, Cybb, Csn1s1, Tgfb1, Rps6kb1, Anxa7, Agtr1a, Rap1a, Gabrb1, Mmp14, Errfi1, Hnrnpu, Esr2, Fdx2, Ghr, Btg2,
Eif4e, Bmp4, Trh, Nefl, Inhbb, Aanat, Stk39, Gpi1, Avpr1a, Jak2, Eif4ebp1, Yap1, Defb1, Ccr7, Prkce, Htr7, Cyp27b1, Ccl21b, Gnaq, Adcy3, Slit3, Fbxo32, Slc39a9, Mir466c-1, Ghsr,
Edn1, Gnai1, Creb1, Adam15, Prkca, Mir21a, Cldn4, Gas6, Prkn, Psph, Adcy6, Tgfb2, Ptgdr, Inhba, Car9, Cacna1b, Acaca, Cldn1, Ptger2, Ncoa1, Mettl21c, Bglap2, Hoxb13, Mir466e, Mir155,
Cad, Hdac6, Hspa8, Casp9, Smyd3, Src, Hagh, Trim63, Pck2, Ucp3, Calm2, Dusp1, Scnn1a, Jund, Nr3c1, Card9, Glo1, Mir466b-8, Hsf1, Ptgfr, Ccl21a, Cpe, Hnrnpd, Pck1, Slc5a5,
Adcy1, Pln, Adcy2, Hnf1a, Mir466p, Acod1, Pappa, Ep300, Scn11a, Tgfb3, Cdc5lrt8, Ass1, Lipa, Tspo, Pick1, Cyba, Ddit4, Mir466b-3, Rap1b, Fosb, Golph3, Ifnb1, Rpl27, Cdc5lrt9, Sirt1,
Fdx1, Aard, Ar, Gba1, Foxp3, Serpinf1, Ptger3, Aqp1, Tbx21, Akap8, Mup11, Por, Vps54, Akr1c18, Mir342, Star, Glb1, Avp, P2ry4, Ntrk3, Borcs7, Abcb4, Pf4, Sin3a, Hmgcs2,
P2ry6, F7, Fos, Ccnd1, Ugt3a1, Slc12a3, Hdac8, Klf9, Hoxa11, Tgfbr3, Prkd1, Sfrp1, Ifitm5, Ppp1r9b, Gnas, Atp5f1a, Rnf4, Arpc2, Adcy5, Adh1, Ube3a, Efna5, Ncf1, Nkx3-1, Calm3,
Comt, Cbr1, Oxt, Mir466b-2, Ucp1, Usp8, Crh, Nr1h3, Scnn1b, Cftr, Cps1, Sox10, Hoxa13, Gdnf, Fbp1, Adcy8, Bglap, Jun, Prkaa2, Cyp1a1, Tat, Gkn2, Gria2, Ptger4, Epha5,
Cdk4, Tbxa2r, Csnk2a1, Srd5a2, Hoxd13, Gnrh1, Cdc5l, Srr, Ankrd13c, Park7, Agtr1b, Ccl19, Tbx2, Abcc2, Npas4, Fgf2, F5, Ugt3a2, Haghl, Pld2, Slit2, Sphk2, Ncoa2, Cflar, Foxo1,
Lrrk2, Sgk1, Pnkd, Rplp0, Ptger1, Mir466, Hoxa10, Wbp2, Tnfsf4, Calm1, Cartpt, Hrh3, Spp1, Calr, Plcg1, Agtr2, Rpl32, Cbr1b, Ahr, Nr3c2, Map4k1, Srebf1, Postn, Abhd2, Ucn3,
Hcn2, Kcnj11, Pik3ca, Scnn1g, Elk1, Ccl2, Tdo2, Pcna, Wnk4, Epo, Mir466b-1, Foxo3, Uts2, Bglap3, Cav1, Mstn, Mbp, Cbl, Slco1a1, Trerf1

Gene list: GOBP_RESPONSE_TO_KETONE
response to ketone
Exact source: GO:1901654
